negative regulation of telomere maintenance in response to DNA damage (GO:1904506)
Homo sapiens, miEAA, GO Annotations indirect mature

microRNAs (1):
- hsa-miR-615-3p
